ZNF223 (zinc finger protein 223)
Homo sapiens, TransmiR v3, ChIP-seq

Level 1: binding at a predicted promoter (10):
hsa-mir-4781 hsa-mir-8089 hsa-mir-6080 hsa-mir-548c hsa-mir-922 hsa-mir-12136 hsa-mir-140 hsa-mir-648 hsa-mir-6748 hsa-mir-4660

Level 2: binding at a promoter supported by high-throughput data (3):
- hsa-let-7i
- hsa-mir-4677
- hsa-mir-548h-3
